Organism: Homo sapiens
Source: Enrichr library DepMap WG CRISPR Screens Sanger CellLines 2019
Set type: genes whose CRISPR knockout reduces the fitness of a cancer cell line
Resource: https://depmap.org/

Genes (259):
ACO2, ACTR3C, ADH5, AGR3, AHCYL1, AKAP3, AMD1, ANGPTL3, AP1S2, ARB2A, ARHGAP11A, ARID4B, ARPIN-AP3S2, ATP5MF, AZI2, BAP1, BDP1, BIRC2, BLTP3B, BOLA3, BORA, BUD13, C19orf25, C4orf51, C6orf58,
CACNG3, CCDC112, CCDC174, CCNB1, CCNE2, CD86, CDK5RAP3, CDK6, CDS2, CENATAC, CEP192, CFLAR, CIAO2A, CIMAP3, CNOT1, COG1, COG3, COP1, COX20, CPSF4, CSNK2A1, CYCS, DCLRE1B, DCTN4, DDA1,
DDRGK1, DDX3X, DEFB118, DEFB125, DEFB129, DIS3, DLD, DNM1L, DOCK5, DPY30, DRD5, DRG1, DROSHA, DYDC1, DYNLL1, EAPP, EFR3A, EIF4G1, ELOF1, ELP6, ERGIC2, EXOC2, FAAP24, FADD, FAM177B,
FAR2, FCGR1A, FKBP3, FNTB, FPGS, FTH1, FUBP1, GART, GFPT1, GTF2H5, GYPE, H2AC20, H2BC5, HBS1L, HEPN1, HESX1, HGS, HIGD1A, HNF1A, HNF4G, HNRNPA2B1, HNRNPM, HSBP1, HSDL2, HSP90B1,
HSPD1, IMPDH2, ISY1-RAB43, ISYNA1, ITGAV, ITGB5, KANSL1, KRAS, KRTAP9-2, LCE3D, LGALS9, LGALS9C, LLPH, LY75-CD302, MALL, MARK2, MBTPS1, MED1, MED26, MED29, MICOS10, MIX23, MLST8, MOB4, MPPE1,
MPRIP, MTAP, MYL12A, MYRF, NAMPT, NCKAP1, NDC1, NEK5, NFYA, NOP53, NOP9, NUCB2, NUMA1, NUP42, ODF1, OGDH, OOSP2, ORC5, P2RY10, PAF1, PAK1, PARD6B, PDCL2, PDCL3, PELO,
PFDN1, PGAM1, PHF20, PIGH, PIK3CA, PIK3CB, PPIL1, PPP1CA, PPP3CB, PRAMEF22, PRAMEF7, PRDX3, PRP4K, PSMD8, PTGES3, PTK2, PXN, RAB10, RAB28, RAB6A, RANBP2, RBM18, RBM33, RBM48, RGS13,
RICTOR, RIMBP3B, RPAIN, RPN2, RPRD1A, S100G, SCAP, SCGB1C1, SEC16A, SEC23IP, SEC61B, SEL1L, SFSWAP, SGO2, SKA3, SKAP2, SLC35A3, SLC38A2, SLC4A7, SLC6A8, SLC7A1, SLC7A5, SMIM24, SMS, SPANXN3,
SPIN2A, SPMIP10, SRC, STAMBP, STT3A, SUCLA2, SUGP2, SUPT4H1, TAF13, TAF1D, TAF5, TAF8, TAS2R10, TBL1XR1, TCEAL7, THG1L, TLR8, TM9SF3, TMEM167A, TMEM258, TRIM61, TRIM77, TTF1, TYMS, UBA5,
UBE2D2, UBIAD1, UFC1, UFSP2, UGT1A8, ULBP2, UROD, USP18, USP36, USP8, VEZF1, VN1R1, VTI1B, WDR46, WDR48, WDR55, WDR7, WNK1, YEATS4, YIPF5, YPEL5, YWHAE, YY1, ZC3H13, ZMAT2,
ZNF141, ZNF143, ZNF285, ZNF429, ZNF486, ZNF574, ZNF593, ZNF705A, ZNF813

Set: KP-3
